heme transmembrane transporter activity
Candida albicans SC5314, Gene Ontology annotations

Enables the transfer of heme from one side of a membrane to the other.

Identifier: GO:0015232
Synonyms: haem transporter activity
Parent terms: is a transmembrane transporter activity
Aspect: molecular function
Evidence codes: IDA direct assay

Genes annotated directly (2):
- FRP2 (Frp2p): enables, IDA PMID:36200752
- FRP1 (Frp1p): enables, IDA PMID:36200752
